Organism: Bos taurus
Source: Gene Ontology annotations
Aspect: biological process
Evidence codes: IEA electronic annotation

Genes annotated directly (1):
- IL6 (interleukin 6): involved in, IEA

GO term: hepatic immune response
An immune response taking place in the liver.
Identifier: GO:0002384
Parent terms: is a organ or tissue specific immune response
